PD089937
Homo sapiens, Probes & Drugs

Targets (4):
- DRD2 (dopamine receptor D2): cellular pActivity 6.69
- DRD1 (dopamine receptor D1): biochemical pActivity 5.18
- DRD3 (dopamine receptor D3): cellular pActivity 8.07
- DRD4 (dopamine receptor D4): cellular pActivity 6.02
